# oocyte

Organism: Homo sapiens
Source: Harmonizome dataset GeneRIF Biological Term Annotations
Set type: biological term
Association: gene-biological term associations from literature-supported statements describing functions of genes
Measurement: association by literature curation

The immature reproductive cell prior to fertilization; it is derived from an oogonium, and is called a primary oocyte prior to completion of the first maturation division, and a secondary oocyte between the first and second maturation division. (BRENDA Tissue and Enzyme Source Ontology, BTO_0000964)

Genes (86):
BCL2L10, CAPN1, ZAR1, MLH3, GDNF, DAZL, SGK3, PLCZ1, VEGFA, LHCGR, FIGLA, ABCB1, GHR, HSPB1, SGK1, INHA, HLA-G, ASF1A, MLH1, KHDC3L, SLC34A1, ZP1, IGF1, FOXO3, ICAM1,
CDH5, MT-ATP6, SMAD4, KCNJ2, CAPN2, KIF2C, IGFBP4, H3-4, EGF, ZP2, MOS, WNT4, CAST, NBN, SCNN1A, OPHN1, EDNRA, TNFAIP6, BMP15, PARN, DICER1, IL6, INHBA, ADAMTS1, AREG,
BMP2, NOBOX, SMOC1, EIF4G1, ZP3, TMEFF2, IL6R, MMP2, SOD1, TIMP1, MMP9, LEP, EDNRB, SMAD2, AMH, BDNF, TRPM4, GDF9, FMR1, INHBB, SLC11A2, PLCB1, SPA17, TP53, CCL20,
FLT1, PLAU, FUCA1, SMAD3, PKD1, IGFBP3, CFTR, FST, NUMA1, ANGPT2, SERPINE2
